microRNA set: TRAPPC13
Species: Homo sapiens
Database: miEAA, NPInter precursor

microRNAs (1):
- hsa-mir-194-2
